Phenotype: resistance to chemicals: decreased (tetraethylammonium chloride)
Species: Saccharomyces cerevisiae S288C
Database: Saccharomyces Genome Database phenotype annotations
Parent terms: is a resistance to chemicals: decreased

Genes whose perturbation gives this phenotype (2):
- MTQ1 (S-adenosylmethionine-dependent methyltransferase): null, large-scale survey PMID:10407277
- YPT10 (Rab family GTPase YPT10): null, large-scale survey PMID:10407277
